Organism: Homo sapiens
Source: Harmonizome dataset PFOCR Pathway Figure Associations 2024
Set type: pathway
Association: protein-pathway associations extracted from figures in published literature
Measurement: association by literature curation

Genes (8):
- HDAC10 (histone deacetylase 10)
- HDAC6 (histone deacetylase 6)
- HDAC7 (histone deacetylase 7)
- HDAC9 (histone deacetylase 9)
- BAX (BCL2 associated X, apoptosis regulator)
- HDAC4 (histone deacetylase 4)
- HDAC5 (histone deacetylase 5)
- APAF1 (apoptotic peptidase activating factor 1)

Gene list: PMC2897904__F1
Proposed mechanisms of HDACi-induced apoptosis in colon cancer cells involving the mitochondrial pathway (Pathway Figure Optical Character Recognition, )
Study: PMC2897904
Link: https://pfocr.wikipathways.org/figures/PMC2897904__F1.html
